Gene set: MP:0008078 increased CD8-positive, alpha-beta T cell number
Species: Mus musculus
Database: Enrichr library MGI Mammalian Phenotype 2017
Set type: genes associated with a phenotype

Genes (82):
Abcg1, Adrm1, Akap9, Bbc3, Bcl11a, Bcl11b, Bhlhe40, Blnk, Bmf, Ccr2, Cd19, Cd274, Cd4, Cd74, Cd8a, Cdk6, Cdkn2a, Ciita, Clpp, Ccr4, Cpap, CTSV, Dck, Dll1, Dnajc11,
Dock2, Duoxa2, E2f1, Epm2a, Foxp2, Foxp3, Gmds, Gpr15, Havcr1, Hells, HLA-DQA1, HLA-DQB1, Hmgn5, Ifng, Il2, Il2rb, Il6st, Itgal, Itgam, Jak3, Lgals2, Mpzl2, Mtor, Myh1, Ncoa3,
Nedd4, Nfkb2, Npy1r, Pdcd1lg2, Pepd, Pik3c2a, Pip4k2c, Pitx3, Prkch, Prmt3, Ptpn22, Rel, Rgs3, Rorc, Rras, S1pr1, Sgpl1, Sgsm1, Siglec1, Spns2, Spta1, SULT1C3, Syk, Tcf12, Tcra,
Themis, Tmem127, Tnf, Tnfaip3, Tnfrsf21, Trib2, Zbtb7b
